Organism: Danio rerio
Source: Gene Ontology annotations
Aspect: biological process
Evidence codes: IBA biological aspect of ancestor; IMP mutant phenotype; ISS sequence or structural similarity

Genes annotated directly (2):
- gpr137ba (G protein-coupled receptor 137Ba): involved in, IMP PMID:31173907; IBA
- tmem178a (transmembrane protein 178a): involved in, ISS; IBA

Further genes annotated to more specific terms (1):
- fbxw7 (F-box and WD repeat domain containing 7)

GO term: negative regulation of osteoclast differentiation
Any process that stops, prevents, or reduces the frequency, rate or extent of osteoclast differentiation.
Identifier: GO:0045671
Synonyms: down regulation of osteoclast differentiation; down-regulation of osteoclast differentiation; downregulation of osteoclast differentiation
Parent terms: is a negative regulation of myeloid leukocyte differentiation; is a regulation of osteoclast differentiation
Regulates: negatively regulates osteoclast differentiation
Child terms with annotated genes: negative regulation of osteoclast development (1)
